Gene set: regulation of macrophage migration
Species: Homo sapiens
Database: Harmonizome dataset GO Biological Process Annotations 2025
Link: http://amigo.geneontology.org/amigo/term/GO:1905521
Set type: biological process
Association: gene-biological process associations from curated gene annotations
Measurement: association by literature curation

Genes (11):
- CD200 (CD200 molecule)
- CD200R1 (CD200 receptor 1)
- CD81 (CD81 molecule)
- CSF1 (colony stimulating factor 1)
- CSF1R (colony stimulating factor 1 receptor)
- CX3CR1 (C-X3-C motif chemokine receptor 1)
- EMILIN1 (elastin microfibril interfacer 1)
- MTUS1 (microtubule associated scaffold protein 1)
- P2RY12 (purinergic receptor P2Y12)
- PTK2B (protein tyrosine kinase 2 beta)
- RTN4 (reticulon 4)
